CCDC8 (Homo sapiens): relations recorded in MSigDB transcription factor motif sets

CCDC8 has its expression controlled by EBF2; POU1F1.